stefin
Homo sapiens, Harmonizome dataset GeneRIF Biological Term Annotations

Set type: biological term
Association: gene-biological term associations from literature-supported statements describing functions of genes
Measurement: association by literature curation

Genes (7):
- APP (amyloid beta precursor protein)
- CST3 (cystatin C)
- CSTA (cystatin A)
- CSTB (cystatin B)
- CTSB (cathepsin B)
- CTSL (cathepsin L)
- CTSS (cathepsin S)
